# TELOTRISTAT ETHYL

Organism: Homo sapiens
Source: Probes & Drugs

Targets (17):
- SLC6A2 (solute carrier family 6 member 2): biochemical pActivity 4.8
- AGTR1 (angiotensin II receptor type 1): biochemical pActivity 4.96
- CCKAR (cholecystokinin A receptor): biochemical pActivity 5.0
- HTR3A (5-hydroxytryptamine receptor 3A): biochemical pActivity 4.62
- TPH1 (tryptophan hydroxylase 1): inhibitor, antagonist; biochemical pActivity 7.19
- MLNR (motilin receptor): biochemical pActivity 4.77
- ADRA2B (adrenoceptor alpha 2B): biochemical pActivity 4.54
- GHSR (growth hormone secretagogue receptor): biochemical pActivity 4.55
- MC3R (melanocortin 3 receptor): biochemical pActivity 4.92
- TPH2 (tryptophan hydroxylase 2): antagonist; biochemical pActivity 6.14
- SLC6A3 (solute carrier family 6 member 3): biochemical pActivity 4.75
- ADRA2C (adrenoceptor alpha 2C): biochemical pActivity 4.66
- PDE4D (phosphodiesterase 4D): biochemical pActivity 5.3
- ADORA3 (adenosine A3 receptor): biochemical pActivity 5.51
- NR3C1 (nuclear receptor subfamily 3 group C member 1): biochemical pActivity 4.64
- SLC6A4 (solute carrier family 6 member 4): biochemical pActivity 4.77
- KCNH2 (potassium voltage-gated channel subfamily H member 2): biochemical pActivity 4.58
